Organism: Mus musculus
Source: miEAA, GO Annotations indirect mature

microRNAs (9):
mmu-miR-181a-5p, mmu-miR-340-5p, mmu-miR-30e-5p, mmu-miR-1192, mmu-miR-297a-5p, mmu-miR-26a-5p, mmu-miR-3065-5p, mmu-let-7b-5p, mmu-miR-495-3p

microRNA set: olfactory nerve development (GO:0021553)
